Pathway: RHO GTPases activate KTN1
Species: Rattus norvegicus
Database: Reactome, Enrichment Map gene sets
Identifier: 10186467
Note: members projected from human orthologs

Genes (11):
- Cdc42 (cell division cycle 42)
- Kif5a (kinesin family member 5A)
- Kif5b (kinesin family member 5B)
- Klc1 (kinesin light chain 1)
- Klc2 (kinesin light chain 2)
- Klc3 (kinesin light chain 3)
- Klc4 (kinesin light chain 4)
- Ktn1 (kinectin 1)
- Rac1 (Rac family small GTPase 1)
- Rhoa (ras homolog family member A)
- Rhog (ras homolog family member G)
